# retrograde trans-synaptic signaling by trans-synaptic protein complex

Organism: Rattus norvegicus
Source: Gene Ontology annotations
Aspect: biological process
Evidence codes: IDA direct assay; IEA electronic annotation; IMP mutant phenotype; ISO sequence orthology

Cell-cell signaling from postsynapse to presynapse, across the synaptic cleft, mediated by trans-synaptic protein complex.

Genes annotated directly (4):
- Cadm1 (cell adhesion molecule 1): involved in, ISO
- Dag1 (dystroglycan 1): involved in, IEA; ISO
- Farp1 (FERM, ARH/RhoGEF and pleckstrin domain protein 1): involved in, IDA (occurs in glutamatergic synapse; occurs in hippocampal formation) PMID:23209303; IMP (occurs in glutamatergic synapse; occurs in hippocampal formation) PMID:23209303
- Tenm2 (teneurin transmembrane protein 2): involved in, ISO

Identifier: GO:0098942
Parent terms: is a retrograde trans-synaptic signaling; is a trans-synaptic signaling by trans-synaptic complex
